Structure: K cell
Species: Caenorhabditis elegans
Database: WormBase anatomy annotations
Description: Rectal cell, postembryonic blast cell
Identifier: WBbt:0004499
Parent terms: is a blast cell; is a rectal epithelial cell

Genes expressed here (17):
- lin-48 (Transcription factor ovo-like homolog lin-48): WBPaper00004826 | enriched, WBPaper00061340
- bus-1 (Acyltransferase): WBPaper00032379
- pal-1 (Homeobox protein pal-1): WBPaper00004499 | enriched, WBPaper00061340
- dpy-23 (AP-2 complex subunit mu): WBPaper00031356
- egl-20 (Protein Wnt): WBPaper00003818; WBPaper00031356; WBPaper00038522; 1 more | enriched, WBPaper00061340
- peb-1 (FLYWCH-type zinc finger-containing protein peb-1): WBPaper00024643 | enriched, WBPaper00061340
- pha-4 (Defective pharyngeal development protein 4): WBPaper00003134; WBPaper00031983
- ceh-6 (Homeobox protein ceh-6): WBPaper00004617 | enriched, WBPaper00061340
- egl-5 (Homeobox protein egl-5): WBPaper00001767; WBPaper00003426 | enriched, WBPaper00061340
- daf-6 (SSD domain-containing protein): WBPaper00025237 | enriched, WBPaper00061340
- cdh-3 (Cadherin-3): WBPaper00003719 | enriched, WBPaper00061340
- lin-3 (EGF-like domain-containing protein;Protein lin-3): WBPaper00003429 | enriched, WBPaper00061340
- sox-2 (HMG box domain-containing protein;Transcription factor sox-2): WBPaper00047042 | enriched, WBPaper00061340
- pezo-1 (Piezo-type mechanosensitive ion channel component 1): WBPaper00062438
- hst-3.1 (Sulfotransferase domain-containing protein): WBPaper00041895 | enriched, WBPaper00061340
- sem-4 (Spalt-like protein sem-4): WBPaper00031556
- cdh-10 (Cadherin domain-containing protein): WBPaper00006117

Genes expressed here: enriched, WBPaper00061340 (821):
Y57G11C.31, F30F8.9, vha-5, flp-11, ZK546.5, perm-5, F46E10.2, hpo-36, saps-1, Y111B2A.21, T23E1.1, casy-1, F44D12.6, end-3, rnf-121, cec-7, T16A9.3, T17H7.7, cth-2, C15C8.4, W08A12.3, T16G1.2, Y57A10C.9, F48C1.6, gly-3,
T28C6.11, F39C12.1, mig-14, H10D18.1, M88.4, T28D9.1, F44B9.8, ins-31, nurf-1, mtm-6, C52G5.2, mct-5, cyp-35A2, F18E9.4, pqn-89, W09G12.10, gck-1, hpo-9, T01C8.2, C44B7.11, inx-12, cutl-9, sir-2.2, dut-1, C33H5.13,
srh-127, F47G9.6, acs-12, F46C5.6, T16G1.9, ZK675.4, sym-2, H13N06.2, ZK899.1, xtr-1, F47H4.2, T08B1.4, acs-20, uaf-1, abch-1, vha-19, cest-17, fcmt-1, C43H6.4, cyp-42A1, F18E9.1, F28F9.2, grl-7, C54D10.10, slc-17.1,
B0034.1, lec-2, ins-30, osm-8, cog-1, fnip-2, let-805, Y49A3A.3, mlt-11, col-125, sds-22, C54C6.7, srb-15, irld-13, F28E10.5, prdx-2, C05B5.4, vab-1, F17H10.2, F53F4.4, dpy-11, afmd-2, wts-1, C13F10.6, lact-7,
nhr-35, cyd-1, mup-4, clc-5, F26A1.4, trap-4, mnr-1, F28B4.4, col-10, ptc-2, tsp-9, C26C6.4, W09G3.8, H10E21.4, xpf-1, F38B6.6, F19B6.1, egl-38, K01A2.5, nssp-57, lit-1, C17G1.5, metl-9, F22F4.9, lsd-1,
cogc-2, C07E3.10, elo-9, idh-1, gly-20, eppl-1, nhr-206, cyy-1, ctdh-1, dmd-7, age-1, cgef-1, Y53C12A.3, lon-8, clc-7, ZK1067.3, Y53F4B.27, R12E2.14, F53B3.5, aqp-2, oma-2, fkb-7, B0511.11, mcm-4, W09G3.1,
fasn-1, smg-9, mig-2, let-4, pycr-4, hrg-4, cyp-23A1, sir-2.4, aip-1, nhr-44, T05H10.4, abhd-3.1, tsp-14, nhr-173, F29D10.1, smcr-8, par-3, sqr-1, W03C9.6, spig-16, emb-27, srh-25, T12C9.7, H41C03.1, T19A5.3,
ceh-99, T03F6.4, C02F12.8, K02B7.3, F46G11.6, F32D8.7, mtp-18, F36H5.13, nspb-11, slrp-1, C09E9.1, his-58, idpp-12, acs-11, F19C7.3, Y32G9B.1, grl-5, nrfl-1, rsf-1, Y38H6C.16, Y65B4BL.6, cup-5, Y97E10AR.6, C34C6.9, F25H9.2,
Y37A1B.7, epic-1, Y62E10A.19, dyf-4, grl-14, K02G10.5, ncr-1, ZK402.3, F20G2.3, mboa-1, cpn-1, F36H5.8, herd-1, C18B2.5, marc-4, klp-12, jtr-1, let-413, C29F9.12, ZK380.5, grl-10, nte-1, F10E9.11, grsp-2, K06A1.2,
D1014.4, pmpl-1, tag-275, crp-1, meic-1, B0034.4, dlg-1, algn-2, mab-9, pqn-67, nlp-48, hhat-1, nhr-91, agmo-1, Y55F3AM.13, C18C4.7, K08E4.3, mam-2, snrp-27, eif-3.D, C54E4.12, gst-16, cbs-2, fis-2, coq-4,
dnj-27, lgc-21, Y57G11A.4, lin-44, hum-5, ptl-1, fbxa-43, aldo-1, pgal-1, D2092.8, F38A6.4, uroc-1, K09H9.8, irx-1, nlp-24, M7.12, Y40B10A.9, akir-1, glit-1, abu-13, npp-23, T24A6.1, col-131, soc-1, paqr-2,
acdh-6, hrpu-1, T06A4.3, C43G2.3, aph-1, F26A3.1, tat-2, F07C6.4, C30F8.3, Y113G7B.11, Y46H3A.4, wshc-2, Y64G10A.7, F46C3.6, T20G5.8, cdh-5, K05B2.4, Y54E2A.4, K03H9.3, nlp-67, Y34B4A.2, R02E4.3, C23F12.3, dap-1, Y48E1C.2,
ZK180.8, Y46H3C.7, txdc-12.1, T02B11.6, pll-1, lin-26, Y65A5A.1, ceh-76, mip-1, E01G4.6, dus-2, pik-1, F22H10.3, C24F3.2, M176.5, ptc-3, wrt-10, ama-1, cut-2, lips-7, oac-46, ttc-36, enpp-1, F41C3.7, R09D1.12,
gpx-6, bus-24, mam-1, nssp-89, hog-1, F36A2.9, lsm-1, Y53H1B.2, cmtr-1, F22E5.2, paqr-3, ZK512.4, F02C12.3, shw-1, cmtr-2, F56C9.8, rfs-1, trap-2, C50D2.2, C06E7.4, T08B2.4, nssp-51, Y51A2D.21, Y14H12B.1, cdc-25.3,
T04C12.8, T19A6.1, atn-1, nex-2, cuti-1, wrm-1, R12E2.7, dhs-27, fbxo-11.2, nlp-3, psa-3, ptr-10, T19B10.5, F35G2.1, sax-1, sec-61.A, cfim-2, ipla-3, grl-1, F35H10.10, nas-30, fbn-1, F38A1.8, cpn-4, vps-50,
hlh-16, acl-11, bath-9, W04B5.3, R03G5.6, enu-3.3, C49H3.16, agl-1, mdl-1, clec-197, unc-6, H01M10.1, R107.5, W03F9.11, plx-2, zipt-1, cutl-18, grl-11, let-522, lips-3, dbd-7, moe-3, dbd-13, W04B5.5, T19C3.2,
upp-1, F44E5.5, Y17D7C.6, fbxb-115, dbd-8, ttr-20, Y57A10A.8, gpa-15, znf-474, mam-5, nprl-3, T19D12.6, B0310.6, M03F4.6, ciao-1, F21D9.11, che-14, pqn-51, M106.3, cysl-1, F10B5.2, max-1, far-5, mfsd-11, R186.8,
egrh-1, C09F5.1, ZC250.2, ZK899.2, T04G9.4, mua-6, C51E3.10, ZK816.1, F49E2.2, kcc-2, zipt-2.2, F08D12.2, aakg-4, ttr-34, F11C7.7, F56D3.1, Y41D4A.6, rga-2, scav-2, blmp-1, cdc-25.1, acl-9, F49C5.10, sec-61.B, skpo-2,
T05A12.3, cah-1, C34F6.10, F36H9.7, tsp-13, lon-1, T05A7.1, F28H7.8, R07E5.4, B0222.15, F57F5.3, hsp-16.48, cutl-28, polh-1, kin-32, F32B5.1, lbp-9, col-166, pbs-7, gtnt-49, tag-322, F11D5.1, nep-16, acbp-3, frm-4,
C01C10.2, col-118, exc-12, cfim-1, W06A11.1, gtl-2, Y48G1C.8, F29G6.1, lpr-4, bus-5, grl-20, nas-13, amdh-1, svop-1, spi-1, F27D4.7, K02E10.6, fbxc-33, sec-23, nepr-1, T10E9.8, gop-1, col-146, Y50E8A.5, F37B12.1,
clec-74, smp-1, igcm-3, F19C7.2, mans-2, col-89, piki-1, Y116A8B.1, exc-1, F44E2.4, ZK154.5, K07C5.2, F16F9.4, Y32B12B.4, srdf-2.2, cutl-10, C13B4.1, ZC412.10, nhr-131, F32A11.1, ZK180.5, F07G6.8, etfr-1, gipc-2, F22F4.4,
F52D10.2, ace-2, cutl-3, K09F6.13, srd-32, lpr-5, Y79H2A.2, Y71G12B.13, C01F6.14, kin-2, mec-8, fbxb-77, col-177, C01H6.4, C01G10.9, sym-1, F59E11.7, F21A3.3, ZK899.3, T28D9.4, cpd-1, C44C10.9, D2030.12, C26B9.3, F25B3.4,
ergi-3, T01G1.4, Y43F8B.2, cal-4, sipa-1, aprt-1, F41D9.2, ads-1, T25B9.3, W09D6.5, mam-4, col-19, aars-2, caap-1, vtip-1, pas-3, bar-1, fkb-3, skpo-3, F58E6.11, nhr-71, col-168, Y71G12B.25, klf-3, mom-2,
C45G9.6, Y38F1A.8, Y18H1A.2, vab-23, ptr-6, F13B9.2, C24H11.5, F41C3.8, F33G12.3, ceh-89, T09B9.1, fbxa-51, K04G2.9, M110.8, ndx-3, Y37A1A.4, pas-4, mlt-9, F13D11.4, pqn-83, col-34, spr-1, C56G2.4, col-155, madd-3,
T01D1.4, F32A7.8, unc-47, F54F12.2, F26E4.7, atg-5, Y22D7AL.6, F53F1.4, fbxb-101, R11E3.1, col-99, sid-1, D2023.4, T04C12.11, unc-10, dbd-6, lipl-7, set-15, hsp-16.41, F37F2.2, cdh-9, ufm-1, lpr-1, F19C7.4, nfya-2,
F59F5.7, cyk-3, B0403.5, sru-45, inx-13, sulp-2, dbd-15, sqv-5, cut-4, scrm-1, ugt-25, cutl-16, gpa-9, qua-1, wip-1, ptr-20, pdi-2, cul-3, famp-1, lev-10, F56C11.5, lab-2, gpa-8, atf-8, C39F7.5,
C34C12.6, rabr-1, ZC513.2, F14F9.8, enu-3.2, F10G8.8, C01G6.2, ttr-3, cnt-1, Y39E4B.5, col-145, C10B5.3, nhr-25, inx-5, grl-21, ntl-2.2, T26E4.9, Y46G5A.34, F56A8.9, C17E4.10, col-111, F15D3.9, T04F8.9, osm-7, C50F2.2,
magu-2, C18D11.1, noah-2, F32A5.8, serr-1, abcx-1, clec-65, W03G11.4, lgc-27, spia-1, nlp-70, brp-1, rpc-25, F41C3.11, T03F1.11, col-130, B0001.4, dis-3, eva-1, str-138, col-143, pals-32, cpt-6, C25H3.17, mogs-1,
mlt-7, F01F1.15, eakr-1, sup-1, taf-7.1, C09G1.4, ldp-1, egl-6, F53B3.6, F28F5.6, B0454.6, gos-28, ZK930.6, R13H4.2, hhat-2, col-172, T12G3.4, F54D12.9, T28C6.3, ula-1, hlh-13, acs-3, unc-79, H12D21.10, T09B9.5,
cogc-5, spp-13, R05G6.1, frm-5.1, mlt-8, fbxb-6, T10F2.2, gon-2, nsy-4, C33D9.13, cnnm-3, Y75B12B.3, mlh-1, F35E2.8, F43C11.11, reps-1, B0244.16, elf-1, pssy-1, K11C4.2, aptf-1, timm-23, ell-1, K02F3.2, ptps-1,
F43G6.4, T10B5.10, F47E1.4, F55D12.2, F54D1.6, nhr-246, F53F1.2, ZK632.2, F33A8.7, herc-1, C30H6.5, ZK180.6, tsp-10, nmgp-1, sdz-24, vps-36, C10A4.4, F47E1.2, nlp-12, C36E6.8, C34B2.11, ZK909.3, fmo-4, pes-10, prmt-7,
ida-1, best-7, zfh-2, F54F2.9, tfbm-1, Y47D3B.3, mfsd-13.1, C04E7.3, fkh-6, R05D3.9, grl-17, col-12, C31H5.5, tpra-1, gmap-3, R09H10.6, gmap-2, F21A9.1, H01M10.2, mab-7, bed-3, C36E8.4, K03B4.1, Y41E3.7, grl-16,
C27D6.1, cye-1, ceeh-2, F49H12.3, vab-10, ZK154.6, K10C8.4, W02H3.3, C56C10.9, ptr-11, ifa-4, sng-1, K09H11.4, F43D2.3, F41E6.12, F43D2.6, C16C4.17, C02F5.14, unc-23, ethe-1, nhr-23
